# Wnt-Frizzled-LRP5/6 complex (GO:1990851)

Organism: Homo sapiens
Source: miEAA, GO Annotations indirect mature

microRNAs (47):
- hsa-miR-335-5p
- hsa-miR-21-5p
- hsa-miR-128-3p
- hsa-miR-410-3p
- hsa-miR-221-3p
- hsa-miR-183-5p
- hsa-miR-103a-3p
- hsa-miR-5688
- hsa-miR-4768-5p
- hsa-miR-92a-3p
- hsa-miR-128-1-5p
- hsa-miR-1277-5p
- hsa-miR-132-3p
- hsa-miR-181a-5p
- hsa-miR-5092
- hsa-miR-580-5p
- hsa-miR-3646
- hsa-miR-5011-5p
- hsa-miR-5571-5p
- hsa-miR-375-3p
- hsa-miR-8064
- hsa-miR-95-5p
- hsa-miR-491-5p
- hsa-miR-3124-3p
- hsa-miR-130b-5p
- hsa-miR-29c-3p
- hsa-miR-26a-5p
- hsa-miR-16-5p
- hsa-miR-6833-3p
- hsa-miR-6844
- hsa-miR-7158-5p
- hsa-miR-202-3p
- hsa-miR-7-5p
- hsa-miR-514b-3p
- hsa-miR-940
- hsa-miR-514a-3p
- hsa-miR-495-3p
- hsa-miR-190a-3p
- hsa-miR-126-3p
- hsa-miR-628-3p
- hsa-miR-15a-5p
- hsa-miR-29b-3p
- hsa-miR-1252-3p
- hsa-miR-6873-3p
- hsa-miR-4753-3p
- hsa-miR-23a-3p
- hsa-miR-8485
